Klf1 (Kruppel-like transcription factor 1 (erythroid))
Mus musculus, ChIP-Atlas target genes

Method: ChIP-seq peaks within 1 kb of the transcription start site, averaged over public experiments; at most 1,000 genes are listed

Genes ranked by mean peak score (393):
Akirin2 Dedd2 Pgam1 Sspn Ca2 Higd1a Naa25 Khsrp Tbca Dnase2a Syf2 Uspl1 Ascc1 Anapc16 Trmt112 Prdx5 Vcpip1 Ddb1 Pola2 Hba-a2 Hba-a1 Ppp1r10 Nelfb Abhd2 Ttll12
Ech1 Asmt Nudt1 Suco Apeh Sde2 Gpr146 H4c1 H3c1 Cabin1 Churc1 Glcci1 Tubb2a Tmem183a Lrif1 Prkci Hexim1 Stard7 Tmem50a Arl4a Oaf Cd2bp2 Upf1 Metap1 Adh5
Tmem123 Tuba1c Usp31 Tsga10 Serinc3 Atxn2l Klf13 Gabarap Donson Spata31e2 Mrps18b Rab1a 9430038I01Rik Rsrc2 Kntc1 Smarcb1 Amdhd2 Zfp106 Ucp2 Trim23 Tmem129 Tacc3 Nup43 Pramel12 Bsg
Tbc1d13 Abca7 E4f1 Xpo1 Ermap Vps26c Srp19 Mt1 Dnaja1 Selenoi Btbd8 Noct Tbc1d24 Nfe2 Mettl9 Mt2 Ep400 Tmpo Miip Fv1 Stx17 Kmt5a Urod Lyl1 Itpripl1
Cyb5r3 Anapc11 Alyref Washc5 Utp25 Nsmce2 Hsp90aa1 Lpcat1 Shoc2 Bbip1 Rcl1 Phkg2 Oaz2 Nkapl Neurl4 2810408A11Rik Eef1e1 Slc3a2 Coa4 Rnf19a Rhebl1 Mkln1 Rdm1 Crebrf Hnrnpa1
Cbx5 Xrcc6 Utp4 Tbp Mthfd1l Desi1 Derpc Chtf8 Cdk1 Ank1 Uchl5 Ro60 Azin1 Zfp41 Icam4 Slc39a7 Rxrb Ahctf1 Tmem53 Tbrg4 Sfxn3 Senp8 Nabp1 Myo9a Mon2
Armh1 Mocs1 Hspa9 Prmt2ip Mphosph8 Fkbp3 Bcl10 Pck2 Wars2 Tef Tbc1d31 Sod1 Rybp Ppme1 Polr2a Kdm8 Dcaf1 C2cd3 Actr2 Gpx1 Ska2 Prr11 Kbtbd7 Lin52 Aldh6a1
Zfp324 Sugt1 Pak1ip1 Nxt1 Tmem94 Cyb5a Rab11a Srebf2 Aldh9a1 Tiprl Tatdn2 Srp54a Polg2 Pias4 Pcif1 Mzt1 Cdkl1 Bora Arl6ip1 6030468B19Rik Wee1 Mmut Cenpq Opa3 Stxbp3
Rc3h1 Rpusd1 Rab1b Osbpl1a Chtf18 Rbm38 Pnpo Unc93b1 Pou2f1 Mospd2 Ldlrap1 Ilf2 Fancb Tal1 Sars1 Rnf14 Rsrp1 Rbm15 Slc66a3 Gtf2a1 Ppox Ehbp1l1 Eif4b Dynll1 D2hgdh
Poldip3 Inka1 Kbtbd2 Gan Pacsin2 Uap1 Stx12 Ggct Clcn3 Cdkl2 Atl3 Med11 Bbln Zfp688 Gale Cblb Tcte3 Dynlt2a2 Ermardl1 Dynlt2a3 Zfat Ttbk2 Serinc1 Ppp2r1a Ppp1cb
Micu1 Mat2b Isca1 Fbxw7 Eapp Fus Nmt2 Ndufv3 Klhl21 Gm51598 Dnajb1 Vkorc1l1 Rcan1 Ncoa4 Zfpm1 Wdr73 Tyw1 Tmem41b Srebf1 Sbds Mtrf1l Mrpl17 Ikzf5 Hdac11 Gpr19
Ergic3 Coq10b Cdan1 Acadsb AW549877 6430550D23Rik Wtap Ermard Atp5f1d Slc25a23 Herc1 Calr Tomm40 Ost4 Ces2g Gins2 Tonsl Cd82 A930018P22Rik Umad1 Rpa3 Cfl1 Tmem131 Zdhhc20 Tle4
Taf1d Stard4 Snx14 Samhd1 Rsbn1 Pias1 Mybl1 Gatd3a Exd1 Chp1 Cdkn3 Atxn7l3 Bkgd Zfp687 Ncapg B3galnt2 Stt3b Dux Ankrd37 Tex14 Mpc2 Dcaf6 Sp4 Ube3a Ermardl2
Rassf7 Sh3gl1 Rtn4 Rab5c Epg5 Atl2 Gpr155 Aspscr1 Me2 Cln8 Smdt1 Kri1 Castor1 Unc45a Tom1l2 Slc35a5 Myo9b Megf9 Haus8 Epc1 Drc3 Bloc1s5 Atg3 Armc5 Zfp696
Mafk Sfi1 Rgcc Add1 Zbtb5 Rpl35 Actb Csnk1g2 Wdr20 Slc37a4 Rwdd3 Kbtbd3 B4galt1 Aasdhppt Anxa7 H2bc4 H2ac6 Atg2a Mynn Zfp628 Tmc6 Lancl2 Dnpep Tfg Setd3
Marchf3 Kat7 Gnpda1 Dnajc3 Ccnk Caprin2 Zfp39 Lrrc20 Atf4 Adissp Lnpep H4f16 Spc25 Ncapg2 Mettl23 Pkd1 H4c4 Bcl11a
